MCM complex
Xenopus tropicalis, Gene Ontology annotations

A hexameric protein complex required for the initiation and regulation of DNA replication.

Identifier: GO:0042555
Synonyms: mini-chromosome maintenance complex
Parent terms: is a protein-containing complex
Child terms with annotated genes: MCM8-MCM9 complex (2)
Aspect: cellular component
Evidence codes: IBA biological aspect of ancestor; IEA electronic annotation; ISS sequence or structural similarity

Genes annotated directly (4):
- mcm3 (minichromosome maintenance complex component 3): part of, IEA
- mcm8 (minichromosome maintenance 8 homologous recombination repair factor): part of, IBA
- mcm9 (minichromosome maintenance 9 homologous recombination repair factor): part of, IEA; IBA
- mcmbp (minichromosome maintenance complex binding protein): part of, ISS

Genes annotated directly: part of, IEA; ISS; IBA (7):
mcm4, mcm6, mcm7, mcm6.2, mcm2, mcm5, zmcm3
